Organism: Homo sapiens
Source: DrugCentral

Targets (12):
- ASIC1 (acid sensing ion channel subunit 1): pIC50 5; ion channel
- SCNN1A (sodium channel epithelial 1 subunit alpha): pIC50 6.11; ion channel
- SLC22A1 (solute carrier family 22 member 1): pIC50 4.24; transporter
- SCNN1B (sodium channel epithelial 1 subunit beta): blocker; mechanism of action; pIC50 6.7; ion channel
- SLC9A1 (solute carrier family 9 member A1): pIC50 4.22; transporter
- PLAU (plasminogen activator, urokinase): pKi 5.16; enzyme
- SCNN1G (sodium channel epithelial 1 subunit gamma): blocker; mechanism of action; pIC50 6.7; ion channel
- SLC9A5 (solute carrier family 9 member A5): inhibitor; pKi 4.68; transporter
- MAOA (monoamine oxidase A): pIC50 5.408; enzyme
- ASIC3 (acid sensing ion channel subunit 3): pIC50 5.36; ion channel
- ASIC2 (acid sensing ion channel subunit 2): blocker; pIC50 4.6; ion channel
- ADORA2A (adenosine A2a receptor): pKi 5.48; gpcr

Compound: amiloride
